autosomal dominant dyskeratosis congenita 2
Mus musculus, Alliance of Genome Resources disease annotations

A dyskeratosis congenita that has material basis in an autosomal dominant mutation of the TERT gene on chromosome 5p15.33.

Identifier: DOID:0070016
Synonyms: DKCA2
Parent terms: is a Autosomal Dominant Dyskeratosis Congenita
Evidence codes: IEA electronic annotation

Associated genes (1):
- Tert (telomerase reverse transcriptase): implicated via orthology, IEA based on TERT (Hsa)
